Gene set: r10 part of nucleus gracilis
Species: Mus musculus
Database: Enrichr library Allen Brain Atlas
Set type: genes expressed above or below the brain average in a brain structure
Resource: http://www.brain-map.org/

Up-regulated or higher (301):
Fam234a, Or52h1, Rcl1, Ubxn10, Calcb, Morc3, Mpzl1, Zbtb4, Dhdds, Ptpn7, Cpa4, Dnajb7, Elf4, Adamts20, Rpp14, Kcnj14, Atp1b4, Cept1, Or4d5, Susd2, Atp9b, Spo11, Mdc1, A2m, Slc7a11,
Drc10, Igfbp3, Idh1, P4htm, Nagk, Cdkn2b, Hoxb5, Lsamp, Akr1b1, Ccl17, Zc3h6, Idua, Commd8, C1ORF86, Fan1, Msn, Tmem35a, Mrpl19, Cacna2d4, Slc26a1, Krt17, Ptprt, Eif1b, Clcn5, Nanos3,
Marchf7, Mvk, Srp14, Pgd, Chrna3, Ppp1r16a, Tspyl5, Emd, Hoxb4, Pkd1l2, Bcas1, Tbx6, Copa, Farsb, Nsmce4a, LOC101929469, Sack1h, Slc26a5, Mmaa, Zfx, Ptov1, Etnk2, Ttc34, Antkmt, Lrrc34,
Agpat2, Stat3, Bmp2, Anks1, Lss, Vsx2, Urgcp, Oat, C1ORF53, Ppef1, Adgrf1, TAS2R4, Leprot, A4galt, Ccdc180, Ttll8, Arl5b, Sync, Iqch, Eef1d, Ebf2, Ninj1, Ubap2, Odad2, Cenpp,
Spcs2, OR4C45, Kcna5, Slit2, Txn1, Eif4ebp3, Phox2b, Aqp5, Agtpbp1, Loxl2, Pnrc2, Atic, Sc5d, Il6, Cnmd, Fn1, Nox1, Bbx, Irf1, Slc38a12, Slc22a13, Etv3, Adamtsl2, St8sia4, Bivm,
Ssr1, KIAA1715, S100a6, Hoxa4, SLCO6A1, Bean1, Hoxb6, Uxt, Izumo1r, Btg4, Trhr, Slc10a4, Zfp516, Ndufa8, Ubfd1, Marchf8, Ahnak, Grem2, Chchd4, Gal, Fdft1, Clybl, Ubxn7, Zfp474, Hoxc6,
Col4a3, Snx32, Cpt1a, Rraga, Bmx, Itga3, Elp3, Pdlim2, Lfng, Bcam, Uck1, Hoxa2, Cbfb, Dpysl3, Gpr62, Ipo8, Skp2, Ghr, Slc18a3, Prph, Cep120, Id1, Psma6, Fgfr3, Ccr2,
Sms, Pcgf5, Nsdhl, Ptpn18, Plin2, Slc25a17, Ubxn11, Cul4b, Txnrd3, Tmem43, Gpr150, Cyb5r1, Banf2, Abcc8, Bmpr1b, Ryr3, F2rl2, Pm20d2, Il15ra, Spen, Vit, Tshz2, Slc25a18, Ppil1, Atg16l2,
Rhcg, Neurl3, C22ORF23, Nucb1, Degs1, Mapk3, Mpp1, Tmem87b, Snx6, Smyd3, Gfra3, Mgam, Ppt1, Akna, Ano6, Prune2, Sec23a, Cradd, Cst11, Opn4, Pcyox1l, Hoxc4, Krt14, Cd55, Chrnb1,
Mpz, Vps72, Coro2a, Rbms3, Ccr6, Gspt2, C1ORF192, Sec61g, Gpr171, Cop1, Tnfsf8, Ppil6, Cspp1, Dbh, Gja8, Ccndbp1, Pgf, Vrtn, Insig1, Slc5a7, Tagln2, Gab2, Poglut1, Exog, Parn,
C19ORF44, Baz2b, Lrfn3, Pde6d, Fzd10, ZNF91, Lax1, Ebf1, Slc7a1, Psmb6, Dao, Ywhaz, Npff, Gpx1, Pnpla7, Ift46, Faim, Apc2, Atf7, H1f8, Ccdc13, C10ORF88, C5ar1, Cst5, Map4k5,
Mgat4a, Ido1, ZNF773, Scn10a, ZNF251, Ndrg2, Rhag, Layn, Itgb1, Lims2, Itga11, C1ORF174, Endog, Eno4, Anxa2, Ccdc82, Hadha, Slc35b2, Exoc5, Bet1, Snx22, C2cd2, Klhl24, Pirt, Nfatc2ip,
Wif1

Down-regulated or lower (300):
Tm9sf1, Rpe, Wdr62, Rnf145, Clrn1, Olah, Pla2g1b, Mrpl16, Gli1, Pdc, Nox4, B3gnt3, Brip1, Haao, Atpaf1, Nrap, Cetn1, Pole2, Coq10b, Abra, Tex13a, Spred1, Sds, Rnase13, Or5a1,
Cd86, Acp2, Kif11, Slc16a12, Snrnp70, Prpf19, Mpg, Mccc2, Anxa10, Gtsf1l, Rnase12, Dgat1, Mmadhc, Lpo, Rbm12, Wdr37, Med13l, Ltv1, C11ORF96, Sertad1, Cyth2, Ccdc158, Nxt1, Atat1, Mcoln2,
Gga1, Cort, Tpk1, Nmnat1, Cdhr5, Sirpb1a, Sirt7, Srpk3, C12ORF10, Cgrrf1, Plscr3, Gnl3, Foxj3, Sfxn2, Bhlhe23, Plcl2, Mrps16, Zfp287, G6pc1, Upb1, Zswim1, Lemd2, Mtmr2, Araf, Pank1,
Spp2, Srrt, Fam167b, Zcchc9, Tmem168, Tsen15, Vmo1, Polr1g, Rnf180, Gin1, Fkbp14, Mlycd, ZNF169, Inca1, Plscr1, Cuzd1, Zfp692, Prr12, ZNF644, Cwc15, Ift70b, Pcdhb3, Umodl1, Clip1, F3,
Rmnd1, Rbm28, Rrs1, Ube2h, Sult1b1, Zfp90, C17ORF85, Slc1a7, Epha5, Eps8l2, C10ORF32, Mtif2, Siglecl1, Acss1, Anxa13, Zfp36, Gatd1, Gramd1a, Bcl2l13, Smpd4, Tgm4, Zdhhc12, Bnip2, Otos, Tph1,
Tert, Ccdc110, C7ORF62, Zfp518b, Smyd1, Fanci, Kbtbd4, Fgb, Haus7, Ugt2a2, Ikbip, Tubgcp5, Ido2, Mad2l1bp, Mbl2, Tdrd3, Scly, Zswim5, Arhgap45, Hexd, Mmp12, Dars2, ZNF275, Bloc1s3, Sytl4,
Isca1, SERPINB4, Cars1, Ptprn2, Setx, Pex3, Pus7, Pde6b, Ctdspl2, Coro1a, Cd69, Brox, Vti1b, Blk, Bmp15, Upp2, Stambp, Mdfi, Ddx46, C9ORF78, Adamts3, Ca13, Dnajb11, Ccs, Myo15a,
Med27, C12ORF71, Arr3, C6ORF47, Msx2, C1rl, Dmrt1, Pcdhb15, Aadat, Rnase11, Xrcc2, Zbtb8a, Ints4, Cxxc1, Spin4, Zfp473, Gal3st1, Jam2, Stim1, Etv2, Nono, Sack1g, Sprr3, Glb1l2, Nek2,
KIAA0020, Csta1, Yipf5, Lmbr1, C19ORF70, Bhlha15, Serpina6, Taf6l, Alkbh8, Zfand6, Mpl, Trit1, Med22, Aldh3a2, Isg20, Or52j3, Senp1, Apip, Dennd1c, Gp9, Fancb, Kcnu1, Kcnk16, Spats2, Nol11,
Icam4, Fcna, Edn2, Cog2, LOC101928761, Nfkbid, Ddx3y, Slc25a41, Adra2c, Cxcr6, Eif2b2, Tent5d, Or2t1, Pgk2, Matr3, Rce1, Wdr48, Mis12, Igsf6, Atp6v0d1, Trim45, Nudc, Cwc27, Bod1, Elmod2,
Ftsj1, Plekhf1, Fbxo43, Akap14, Pdzd8, Bspry, Bank1, Cad, Rilpl2, Ankrd2, Fam20b, Ltb4r1, Fcamr, Fbxo32, Cox7a1, Tmem71, Rpa3, C9ORF135, C14ORF105, Nup42, Sectm1b, Nlrp6, Uhrf1, Cr2, Ip6k3,
Dcakd, Fgg, Slc41a2, Morc1, Acadsb, Tcp11l2, Fam110b, C16ORF70, Hyal1, Sdhc, Rcn3, Tdrd5, Poglut2, C15ORF43, Dtx2, Pwwp2b, Slc45a2, Gast, Mprip, C17ORF58, Cdx1, Aebp2, Muc20, Hltf, Cbx2
